Organism: Sus scrofa
Source: Gene Ontology annotations
Aspect: molecular function
Evidence codes: IBA biological aspect of ancestor; IEA electronic annotation

Genes annotated directly (3):
- FGF17: enables, IBA; IEA
- FGF18: enables, IBA; IEA
- FGF23: enables, IBA; IEA

GO term: type 1 fibroblast growth factor receptor binding
Binding to a type 1 fibroblast growth factor receptor (FGFR1).
Identifier: GO:0005105
Parent terms: is a fibroblast growth factor receptor binding
